Disease: Low oxygen affinity beta chain hemoglobin disease
Species: Homo sapiens
Database: Orphanet rare diseases and associated genes
Identifier: ORPHA:715157
Parent terms: is a Low oxygen affinity hemoglobin disease

Associated genes (1):
- HBB (hemoglobin subunit beta): disease-causing germline mutation(s), PMID:28066926
